Organism: Macaca mulatta
Source: Gene Ontology annotations
Aspect: biological process
Evidence codes: IEA electronic annotation

Genes annotated directly: involved in, IEA (4):
NR2F2 FLT4 SYK NPR2

Further genes annotated to more specific terms (11):
- PTPN14 (protein tyrosine phosphatase non-receptor type 14)
- CCBE1 (collagen and calcium binding EGF domains 1)
- PROX2 (prospero homeobox 2)
- LGALS8 (galectin 8)
- FOXC2 (forkhead box C2)
- SOX18 (SRY-box transcription factor 18)
- SVEP1 (sushi, von Willebrand factor type A, EGF and pentraxin domain containing 1)
- TIE1 (tyrosine kinase with immunoglobulin like and EGF like domains 1)
- PROX1 (prospero homeobox 1)
- ACVRL1 (activin A receptor like type 1)
- BMPR2 (bone morphogenetic protein receptor type 2)

GO term: lymph vessel development
The process whose specific outcome is the progression of a lymph vessel over time, from its formation to the mature structure.
Identifier: GO:0001945
Parent terms: is a animal gross anatomical part developmental process; part of vasculature development
Child terms with annotated genes: lymph vessel morphogenesis (11); lymphatic endothelial cell differentiation (5)
